regulation of animal organ formation
Mus musculus, Gene Ontology annotations

Any process that modulates the rate, frequency or extent of animal organ formation. Organ formation is the process pertaining to the initial formation of an organ from unspecified parts. The process begins with the specific processes that contribute to the appearance of the discrete structure, such as inductive events, and ends when the structural rudiment of the organ is recognizable, such as a condensation of mesenchymal cells into the organ rudiment.

Identifier: GO:0003156
Parent terms: is a regulation of animal organ morphogenesis
Regulates: regulates animal organ formation
Child terms with annotated genes: organ induction (26); regulation of prostatic bud formation (6)
Aspect: biological process
Evidence codes: IMP mutant phenotype

Genes annotated directly (2):
- Cited2 (Cbp/p300-interacting transactivator, with Glu/Asp-rich carboxy-terminal domain, 2): involved in, IMP PMID:17537799
- Wt1 (WT1 transcription factor): involved in, IMP PMID:17537799

Further genes annotated to more specific terms (30):
Ar Bmp2 Bmp4 Bmp7 Ctnnb1 Dkk1 Fgf1 Fgf10 Fgf2 Fgf3 Fgf8 Fgfr1 Fgfr4 Frs2 Gata5 Gdnf Hoxa11 Hoxc11 Hoxd11 Mesp1 Rbpj Robo1 Robo2 Shh Six1
Spry1 Sulf1 Wnt2 Wnt2b Wnt5a
